TEPOXALIN
Homo sapiens, Probes & Drugs

Targets (4):
- ALOX5 (arachidonate 5-lipoxygenase): inhibitor; biochemical pActivity 7.16; cellular pActivity 6.3
- IL4 (interleukin 4): inhibitor
- PTGS1 (prostaglandin-endoperoxide synthase 1): inhibitor; biochemical pActivity 5.44; drug target
- PTGS2 (prostaglandin-endoperoxide synthase 2): biochemical pActivity 5.54
